Gene set: Goodman syndrome
Species: Homo sapiens
Database: Enrichr library Rare Diseases GeneRIF Gene Lists
Set type: genes associated with a disease
Resource: https://www.ncbi.nlm.nih.gov/gene/about-generif

Genes (44):
ACTB, AICDA, APOBEC2, ARPC1B, ATD, BCL2, BDNF, BECN1, BRCA1, BRCA2, BRPF1, C9orf72, CDH1, CHD4, CISD2, DHODH, DNAH5, EIF4E, FLCN, FYB1, GLIPR1, H19, H19-ICR, HIF1A, HNRNPK,
HOXA13, HOXD13, IL1RN, KMT2A, LRP4, MEN1, MMP9, NCK1, PNPLA3, PRKAA1, ROR2, STK11, STN1, TWIST1, WAS, WASF2, WASL, WIPF1, ZBTB33
